# Highly expressed in CD8 lymphocyte

Organism: Homo sapiens
Source: miEAA, Cellular miRNAome Highly expressed mature

microRNAs (11):
hsa-let-7a-5p, hsa-let-7f-5p, hsa-let-7g-5p, hsa-miR-142-5p, hsa-miR-146b-5p, hsa-miR-150-5p, hsa-miR-16-5p, hsa-miR-181a-5p, hsa-miR-21-5p, hsa-miR-26a-5p, hsa-miR-92a-3p
